HHV-6 encephalitis
Homo sapiens, Enrichr library Rare Diseases AutoRIF ARCHS4 Predictions

Set type: genes associated with a disease
Resource: https://amp.pharm.mssm.edu/geneshot/

Genes (200):
RNF19B, RHOG, ADA2, FGR, SQOR, GBP2, KLF13, SLC43A2, PIM3, CMPK2, ZC3H12A, PARP12, FCGRT, PIK3AP1, PRKCD, SUN2, CORO7, CYTH1, PPP1R18, SIGLEC9, GAK, IL6R, LSP1, APOBR, IL10RA,
LILRB4, EHBP1L1, VSIR, STAT5A, UNC93B1, SBNO2, SH3BP1, SLC15A3, HCK, LRCH4, STX11, NBEAL2, RIN3, MYO1F, ITGAX, RASSF5, ARHGAP30, OGFR, TYROBP, NFKB2, RPS6KA1, ADGRE2, CORO1A, JAK3, ARHGEF2,
MYO1G, PIK3CD, TOM1, EHD1, SLAMF7, LILRB1, HELZ2, CTSZ, OAS2, ARHGAP25, MYD88, TICAM1, MX2, HLA-B, NCF2, TEP1, CD68, CCR1, GNAI2, AMPD3, RELB, ARHGEF1, LAPTM5, GPR84, EFHD2,
GMIP, TNFRSF1B, PLEKHO1, TMEM127, ACSL1, CEBPB, STAT6, AOAH, TGFB1, AQP9, LRRC25, NLRC5, GRAMD1A, AP5B1, ARHGAP45, TCIRG1, PPM1M, IRF1, NCF4, MOB3C, TLR8, SOCS3, HLA-A, THEMIS2, IRF5,
NINJ1, NCF1B, ARRB2, MGAT1, ELF4, LCP2, TNFRSF14, IRF7, ICAM1, LITAF, CTSS, AKNA, MAPKAPK2, LCP1, FMNL1, SIGLEC1, CDC42SE1, GRK2, MYO9B, SIRPA, WIPF1, GRN, PSAP, PTPN6, NCKAP1L,
LILRB2, IRF9, CSK, PFKFB3, TBXAS1, ADAM8, SPI1, APOL6, IL17RA, VAV1, PIK3R5, BCL3, CCR5, SMAP2, ADORA2A, IL4R, MAN2B1, NFAM1, TAP1, NOD2, ARHGAP27, ARHGAP4, CSF2RB, NCF1C, PARP10,
LILRA6, GPSM3, DPEP2, TYK2, SELPLG, PLCB2, PILRA, EMILIN2, CD53, TNFAIP2, PARVG, DOCK2, NFKB1, SUSD6, STK40, CD4, ELL, LGALS9, RAPGEF1, NADK, PLEKHO2, CYTH4, ARID5A, PTK2B, TLR2,
CYBA, SIPA1, HCLS1, WAS, STXBP2, TYMP, SECTM1, VASP, ARAP1, GPR132, NCF1, ADCY7, TRAF1, ABTB1, LYN, OSCAR, DHX58, TRIM25, ADGRE5, CTDSP1, ITM2B, HLA-E, LILRB3, C5AR1, TNIP1
